Dipodomys compactus: curated Gene Ontology annotations
Source: UniProt-GOA
Evidence codes: ISS sequence or structural similarity

mitochondrial inner membrane (cellular component, GO:0005743)
- MT-CYB (Cytochrome b): located in, ISS
